ZNF100
Homo sapiens, miEAA, NPInter mature

microRNAs (30):
- hsa-miR-1224-3p
- hsa-miR-1258
- hsa-miR-1283
- hsa-miR-139-3p
- hsa-miR-192-3p
- hsa-miR-2053
- hsa-miR-219a-1-3p
- hsa-miR-27a-3p
- hsa-miR-27b-3p
- hsa-miR-302b-3p
- hsa-miR-302d-3p
- hsa-miR-3163
- hsa-miR-3169
- hsa-miR-373-3p
- hsa-miR-378a-5p
- hsa-miR-4282
- hsa-miR-4311
- hsa-miR-495-3p
- hsa-miR-499a-3p
- hsa-miR-513a-3p
- hsa-miR-548d-3p
- hsa-miR-548p
- hsa-miR-548v
- hsa-miR-548x-3p
- hsa-miR-570-3p
- hsa-miR-580-3p
- hsa-miR-616-3p
- hsa-miR-654-3p
- hsa-miR-7-1-3p
- hsa-miR-7-2-3p
